Organism: Homo sapiens
Source: ChEA3 tissue library, other lower GI
Content: genes co-expressed with the factor in samples of this tissue

Co-expressed genes (299):
TLN1, FLNA, FLNC, HSPG2, NCS1, COL4A1, COL4A2, ADAM19, TAGLN, ACTA2, MSRB3, MCAM, SORBS1, PPP1R12B, TNS1, JPH2, ACTG2, NACC2, PIEZO1, SVIL, GOLGA3, EMILIN1, ACTN1, EPHB2, SYNPO2,
IGSF9B, NRP2, MYLK, PALM2AKAP2, LRP1, CAVIN1, RAPGEF1, SPTAN1, FZD7, ITGA5, TNRC18, NOTCH1, EPPK1, DPYSL3, TRRAP, LTBP1, MICALL1, CORO1C, POPDC2, ARHGAP31, NDST1, ALDH1B1, CSRP1, C3orf70, IRF2BPL,
FNBP1, TNS3, JCAD, MAB21L2, CPXM2, FOXF1, TLE3, MEGF8, AKAP12, HERC2, CNN1, ABL1, DCHS1, GAS7, WBP1L, KMT2D, SPTBN1, ARHGEF40, PTGIS, SYNC, TPM1, NTN1, ITGA9, ANXA6, PRRC2B,
DES, STAT5B, RASSF3, WDR1, COLEC12, MEIS3P2, TBC1D1, MYH9, SKI, ASB2, DUSP26, IGFBP5, ATP9A, TINAGL1, ABR, PTPRN, LAMA4, ADD1, ARHGEF10L, NEURL1B, CMIP, PLEC, DAAM2, LRP5, TRAF3,
HSPB7, C2orf72, FIBIN, PI4KA, TACR2, TRIO, HCFC1, RBM15B, PRPF8, ALKBH5, CACNA1C, NIBAN1, GREM1, MYH11, SIRPA, FOXF2, RRBP1, RIN3, IRAG1, IGF2R, FHL1, HTT, EIF4G1, VCL, LAMC1,
GCG, HCRTR1, PIK3C2B, ITPKB, STAT3, TPM2, KCNH2, ILRUN, ZC3H7B, ACTG1, CAMK1D, NKX2-3, PLEKHO2, GUCA1A, MYH10, THBS1, DMD, ARHGAP35, CHRM2, MGAT5, NCAM1, SERPINE2, VASP, NYAP1, CRKL,
IGDCC4, CBX6, TTYH3, MTSS2, DAB2IP, IP6K1, DIP2C, AOC3, ZNF609, SBF1, MPRIP, SMTN, KLF13, NIPAL4, FNDC1, CAMSAP1, DENND1A, GDNF, GRIK5, LBH, LARP1, CHST15, KANK4, SUPT6H, TNC,
PARP1P1, RP1-161N10.1, PRRC2A, CXCL12, DAG1, FGFR1, ARHGEF11, PHF2, LPP, GCN1, NECTIN1, RXRA, COL13A1, EEF1A1P15, RAI1, CREBBP, PGM5, ZNF469, ITM2C, PTGFRN, NFIX, CCN4, SPNS2, DIDO1, RUSC2,
MAML1, COL2A1, ARAP1, TTC28, DACT1, COL16A1, CCDC80, MLXIP, KREMEN1, DYNC1H1, ARAP3, SNRNP200, PLPPR3, TCF20, BAHCC1, DDB1, MICAL2, CABIN1, CPE, GNAZ, AC005014.5, JADE2, C1orf198, GPR142, ITPR1,
TCF21, FLNB, KCNMA1, CD93, STAT5A, KDM3B, BLTP2, SORT1, BTF3P9, RSPO2, GRIK4, MPZL1, SH3BP4, ABHD2, HTRA3, SORCS2, AFAP1, SMCR8, NOMO1, BRD1, EFNB1, CTDSP2, PKD1P5, CEBPA, HNRNPL,
NACA3P, EPHB4, NSD2, SRF, TEX2, ADGRA2, SSH1, MYL9, MN1, H2AC18, FOXO6, REEP2, DLL4, IL4R, ESYT2, FYCO1, COL5A1, SLMAP, PCNX3, ITGA7, SPEG, GRB2, MAPKAPK2, PREX1, LASP1,
COL15A1, IGSF3, GRK5, SLIT2, FZD8, PVR, TCAF1P1, EEF1A1P5, UBN1, PHC2, LLGL1, CBL, ARID1A, CSPG4, PADI2, CDS2, MSNP1, GALNT8, USP22, EXT2, KIF3B, PITX1, FZD4, PLXNA2

Transcription factor: FOXK1 (forkhead box K1)
